# tripeptide transport

Organism: Candida tropicalis MYA-3404
Source: Gene Ontology annotations
Aspect: biological process
Evidence codes: IEA electronic annotation

The directed movement of a tripeptide, a compound containing three amino acids linked together by peptide bonds, into, out of or within a cell, or between cells, by means of some agent such as a transporter or pore.

Genes annotated directly (3):
- CTRG_00874 (peptide transporter PTR2): acts upstream of or within, IEA
- CTRG_06212 (peptide transporter PTR2): acts upstream of or within, IEA
- OPT7 (Opt7p): acts upstream of or within, IEA

Identifier: GO:0042939
Parent terms: is a oligopeptide transport
Child terms with annotated genes: glutathione transport (1); tripeptide transmembrane transport (1)
